Organism: Arabidopsis thaliana
Source: Gene Ontology annotations
Aspect: biological process
Evidence codes: IMP mutant phenotype

Genes annotated directly (1):
- VIK (VH1-interacting kinase): involved in, IMP PMID:21838775

GO term: positive regulation of D-glucose transmembrane transport
Any process that increases the frequency, rate or extent of glucose transport across a membrane. Glucose transport is the directed movement of the hexose monosaccharide glucose into, out of or within a cell, or between cells, by means of some agent such as a transporter or pore.
Identifier: GO:0010828
Synonyms: positive regulation of glucose transmembrane transport
Parent terms: is a regulation of D-glucose transmembrane transport; is a positive regulation of transmembrane transport
Regulates: positively regulates D-glucose transmembrane transport
